Set: SU-DHL-10
Species: Homo sapiens
Database: Harmonizome dataset Sanger Dependency Map Cancer Cell Line Proteomics
Description: cell line derived from B-Cell Non-Hodgkin's Lymphoma Metastasis (Cell Model Passports, SIDM00389)
Link: https://cellmodelpassports.sanger.ac.uk/passports/SIDM00389
Set type: cell line
Association: gene-cell line associations by differential expression of genes across cell lines
Measurement: protein expression by mass spectrometry

Higher abundance (100):
MCM5, ASNS, PRPSAP2, PPP6R1, CAMK2D, RAP1GDS1, WWC3, ACSS3, TMA16, CEP350, PCDHB4, PSME4, MAD1L1, GABARAPL2, SRCAP, PEX3, FCHO1, CBLL1, PIH1D1, FKBP15, PLCB3, HDAC1, TRAPPC1, SOD1, NRGN,
NOB1, MOV10, COMMD4, PNRC1, PARP1, SERPINB6, VGF, MBD2, F5, XIAP, MTMR12, EIF1AX, RFTN1, CRBN, LPXN, KCNH1, ARHGEF7, IMPDH1, UBR5, DENND4A, SMC2, STK10, HDDC2, CAMK1, MGMT,
VPS52, VTN, HMGN1, REL, FGB, HVCN1, DNMT1, TNIP2, SNCG, SWAP70, PLS1, MCM4, XYLT2, DBNL, CORO1A, MCM3, DCK, PRPF3, CETN2, SDHAF3, HESX1, HPRT1, LAMB3, GGA2, OSTF1,
KNTC1, PHF6, PLEKHF1, HTATSF1, BPNT1, NEK9, NFXL1, NFKB1, CSK, CKS2, UBE2O, ANKRD13A, LIG1, RPS4Y1, PIP4K2A, MVD, SATB2, STK38L, ADAM15, FBXO11, STK4, DCP2, RAD50, MCM7, NCAPD2

Lower abundance (97):
GPD2, MRPL33, ESF1, SCAMP4, HSP90B1, TSR3, NDUFAF1, ERLEC1, ADAM17, ERLIN2, PRKCSH, MYDGF, ATP6V0A1, COQ5, SLC35F6, APMAP, SERPINH1, SNF8, RNF7, ASPM, SORBS3, GNS, CWF19L2, FASTKD2, GALNT3,
ZNF687, SLC16A7, TRMT61B, GOLIM4, RALB, RCN2, CARD8, CTSD, RAB9A, HEXB, P4HB, GLT8D1, BAIAP2, COQ7, SLC75A1, PRKAB1, VAPB, ATP6V0D1, LUC7L, TGOLN2, TMED4, VAT1, TWF1, COXFA4, EXOC7,
NUMBL, ERN2, ZFPL1, MTERF3, CDK9, EXD2, ISCA1, SRP19, LTN1, SEMA3D, GPX4, TECR, IVNS1ABP, ITGB1, HOMER3, TMF1, NKPD1, SPTAN1, NCSTN, PPME1, CTNND1, FLNB, TTN, CEP76, INIP,
ERLIN1, ZFP36L1, BCL7C, MYO6, ACP2, SNX33, LYRM4, SLAIN2, ELF2, CREG1, LRP1, COX7A2L, MACROD1, TRIP10, CORO1C, RRBP1, DYNC1LI2, DCTN5, HS1BP3, ATAD1, RNF167, TUBGCP3
